# normal interphase microtubule nucleation from spindle pole body

Organism: Schizosaccharomyces pombe
Source: PomBase single-locus phenotype annotations

A microtubule cytoskeleton organization phenotype observed in the vegetative growth phase of the life cycle in which nucleation of cytoplasmic microtubules from the spindle pole body (SPB) normal (i.e. indistinguishable from wild type) during interphase of the mitotic cell cycle.

Genes whose perturbation gives this phenotype (2):
- dis1 (TOG/XMAP215 microtubule plus end tracking polymerase Dis1): dis1delta (deletion, microscopy) PMID:31618856
- mto1 (gamma tubulin complex linker Mto1): mto1-334 (partial_amino_acid_deletion, Not assayed or wild type, Co-immunoprecipitation experiment) PMID:19001497

Identifier: FYPO:0005699
Synonyms: normal cytoplasmic microtubule nucleation from SPB during mitotic interphase; normal cytoplasmic microtubule nucleation from spindle pole body during interphase during vegetative growth; normal cytoplasmic microtubule nucleation from spindle pole body during interphase of mitotic cell cycle; normal cytoplasmic microtubule nucleation from spindle pole body during mitotic interphase; normal interphase cytoplasmic microtubule nucleation from spindle pole body
Parent terms: is a normal interphase microtubule nucleation
